Relations of Homo sapiens NUBP2 in curated interaction databases, through Pathway Commons

NUBP2 interacts with ACSL4 (BioGRID) [PMID 33961781]; AKAP1 (BioGRID) [PMID 34079125]; ALDH3B1 (BioGRID) [PMID 33961781]; ALK (IntAct/BioGRID) [PMID 35384245]; APEX1 (BioGRID) [PMID 28986522]; APOO (BioGRID) [PMID 32877691]; AR (BioGRID) [PMID 32814769]; ARL8A (BioGRID) [PMID 33961781]; AURKB (BioGRID) [PMID 31586073]; B3GALNT2 (BioGRID) [PMID 33961781]; BAG3 (BioGRID) [PMID 23824909]; BRD7 (BioGRID) [PMID 30940648]; BTF3 (BioGRID) [PMID 24981860]; C9orf78 (BioGRID) [PMID 22863883]; CCNF (BioGRID) [PMID 36114006]; CD58 (BioGRID) [PMID 33961781]; CDK5 (BioGRID) [PMID 26344197]; CHMP4B (BioGRID) [PMID 31586073]; CIAO1 (IntAct) [PMID 17353931]; CIAO3 (BioGRID) [PMID 33961781]; CIAPIN1 (BioGRID) [PMID 33961781]; CLEC16A (BioGRID) [PMID 36538041]; CNP (BioGRID) [PMID 33961781]; COIL (BioGRID) [PMID 34079125]; CPLX1 (BioGRID) [PMID 22939629].
NUBP2 interacts with CTDP1 (IntAct/BioGRID) [PMID 31240132]; CUL3 (BioGRID) [PMID 35563538]; CYSRT1 (IntAct/BioGRID) [PMID 32296183]; DCP1A (BioGRID) [PMID 33961781]; DCTN1 (IntAct/BioGRID) [PMID 26638075]; DDX19B (BioGRID) [PMID 33961781]; DISC1 (IntAct) [PMID 31413325]; DTWD1 (BioGRID) [PMID 33961781]; E2F1 (BIND) [PMID 12808131]; EGFR (BioGRID) [PMID 24797263]; EGLN3 (BioGRID) [PMID 26972000]; EIF2B4 (BioGRID) [PMID 33961781]; ELP2 (BioGRID) [PMID 33961781]; ENG (IntAct/BioGRID) [PMID 31540324]; EPHA4 (BioGRID) [PMID 33961781]; FAM91A1 (BioGRID) [PMID 33961781]; FANCI (BioGRID) [PMID 33961781]; FAS (BioGRID) [PMID 33961781]; FBXL12 (BioGRID) [PMID 33961781]; FKBP9 (BioGRID) [PMID 22863883]; FLT1 (IntAct/BioGRID) [PMID 35384245]; GAB1 (BioGRID) [PMID 33961781]; GALNT1 (BioGRID) [PMID 33961781]; GALNT14 (HPRD) [PMID 12507512]; GGT7 (BioGRID) [PMID 33961781].
NUBP2 interacts with GNPDA1 (BioGRID) [PMID 22863883]; GRK6 (IntAct/BioGRID) [PMID 32707033]; H2AZ2 (BioGRID) [PMID 22863883]; H2BC10 (BioGRID) [PMID 34079125]; H2BC4 (BioGRID) [PMID 34079125]; H2BC6 (BioGRID) [PMID 34079125]; H2BC7 (BioGRID) [PMID 34079125]; H2BC8 (BioGRID) [PMID 34079125]; HERC4 (BioGRID) [PMID 22863883]; HEXA (BioGRID) [PMID 22863883]; HEXIM1 (BioGRID) [PMID 29845934]; HSCB (IntAct/BioGRID) [PMID 28380382]; HSPA4L (BioGRID) [PMID 22939629]; IGBP1 (BioGRID) [PMID 22939629]; IL12RB1 (BioGRID) [PMID 33961781]; INCA1 (IntAct/BioGRID) [PMID 32296183]; IRAK1 (BioGRID) [PMID 33961781]; KIF23 (BioGRID) [PMID 31586073]; KRTAP1-1 (IntAct/BioGRID) [PMID 32296183]; KRTAP10-3 (BioGRID) [PMID 25416956]; KRTAP10-7 (IntAct/BioGRID) [PMID 25416956]; KRTAP9-8 (IntAct/BioGRID) [PMID 32296183]; LAMP2 (BioGRID) [PMID 34079125]; LLGL1 (BioGRID) [PMID 33961781]; LPCAT2 (BioGRID) [PMID 33961781].
NUBP2 interacts with MAD2L1 (BioGRID) [PMID 24981860]; MAD2L2 (IntAct/BioGRID) [PMID 29656893]; MADD (BioGRID) [PMID 33961781]; MAX (BIND) [PMID 12808131]; MDFI (IntAct/BioGRID) [PMID 32296183]; MICB (BioGRID) [PMID 33961781]; MISP (BioGRID) [PMID 33961781]; MOCS3 (BioGRID) [PMID 33961781]; MRI1 (BioGRID) [PMID 35831314]; MYC (BIND) [PMID 12808131]; NFXL1 (BioGRID) [PMID 33961781]; NME3 (BioGRID) [PMID 33961781]; NOTCH2NLA (IntAct/BioGRID) [PMID 25416956]; NR2C2 (BioGRID) [PMID 30463901]; NR3C1 (BioGRID) [PMID 31182584]; NUBP1 (IntAct/BioGRID) [PMID 18573874, 22863883, 33961781]; NUBPL (IntAct/BioGRID) [PMID 32296183]; NUDC (BioGRID) [PMID 22939629]; PABPC4 (BioGRID) [PMID 22939629]; PAIP1 (BioGRID) [PMID 22939629]; PEX19 (BioGRID) [PMID 22939629]; PFDN1 (BioGRID) [PMID 22939629]; PFDN6 (BioGRID) [PMID 22939629]; PHLDA3 (IntAct) [PMID 17353931]; PIH1D1 (BioGRID) [PMID 28515276].
NUBP2 interacts with PIK3R4 (BioGRID) [PMID 33961781]; PIPSL (BioGRID) [PMID 22939629]; PISD (BioGRID) [PMID 33961781]; PLEKHA4 (BioGRID) [PMID 31091453]; POTEF (BioGRID) [PMID 33961781]; PPP1R14B (BioGRID) [PMID 22939629]; PPP2CA (BioGRID) [PMID 22939629]; PPP4R2 (BioGRID) [PMID 22939629]; PRKAA2 (BioGRID) [PMID 24981860]; PRKAG1 (BioGRID) [PMID 24981860]; PRKN (BioGRID) [PMID 35256949]; PSMD4 (BioGRID) [PMID 22939629]; PSMD6 (BioGRID) [PMID 22939629]; PSME1 (BioGRID) [PMID 22939629]; PTGER4 (IntAct/BioGRID) [PMID 28298427]; PTMA (BioGRID) [PMID 22939629]; PTMS (BioGRID) [PMID 22939629]; PTP4A3 (IntAct) [PMID 17353931]; QPCT (IntAct/BioGRID) [PMID 26186194, 28514442, 33961781]; RAD23B (BioGRID) [PMID 22863883, 22939629]; RAF1 (IntAct/BioGRID) [PMID 31980649]; RBBP6 (BioGRID) [PMID 22939629]; RECQL4 (BioGRID) [PMID 33961781]; RHOA (IntAct/BioGRID) [PMID 22939629, 31980649]; RHOT1 (BioGRID) [PMID 33961781].
NUBP2 interacts with RIC8B (BioGRID) [PMID 33961781]; RIGI (BioGRID) [PMID 32513696]; RNASEH2A (BioGRID) [PMID 33961781]; RNASEH2B (BioGRID) [PMID 33961781]; RNASEH2C (BioGRID) [PMID 33961781]; RPN1 (BioGRID) [PMID 34079125]; RUBCN (BioGRID) [PMID 33961781]; S100A9 (BioGRID) [PMID 22939629]; SCO2 (BioGRID) [PMID 33961781]; SEC24A (BioGRID) [PMID 22939629]; SETX (BioGRID) [PMID 33961781]; SHKBP1 (BioGRID) [PMID 33961781]; SLC27A4 (BioGRID) [PMID 33961781]; SMYD2 (IntAct/BioGRID) [PMID 24981860]; SOX2 (BioGRID) [PMID 34732716]; SRSF2 (BioGRID) [PMID 22939629]; STAT6 (BioGRID) [PMID 22939629]; STK11IP (BioGRID) [PMID 33961781]; STUB1 (BioGRID) [PMID 22939629]; TAF6L (BioGRID) [PMID 33961781]; TARDBP (BioGRID) [PMID 22939629]; TGM1 (IntAct/BioGRID) [PMID 32296183]; THADA (BioGRID) [PMID 22939629]; TIPARP (BioGRID) [PMID 35439318]; TK2 (BioGRID) [PMID 33961781].
NUBP2 interacts with TNS2 (IntAct/BioGRID) [PMID 25416956]; TRIM25 (BioGRID) [PMID 29117863]; TRIM28 (BioGRID) [PMID 29955894]; TRIM67 (BioGRID) [PMID 36215168]; TSEN2 (BioGRID) [PMID 33961781]; TTF2 (BioGRID) [PMID 33961781]; TUBA1A (BioGRID) [PMID 33961781]; TUBB (BioGRID) [PMID 34079125]; TUFM (BioGRID) [PMID 35831314]; UBA6 (BioGRID) [PMID 22863883]; UBE2R2 (BioGRID) [PMID 22863883]; UBR7 (BioGRID) [PMID 22863883]; UBXN7 (BioGRID) [PMID 22939629]; UCK1 (BioGRID) [PMID 26344197]; USP9X (BioGRID) [PMID 22939629]; UVRAG (BioGRID) [PMID 33961781]; VBP1 (BioGRID) [PMID 22939629]; VCL (BioGRID) [PMID 34079125]; YAP1 (BioGRID) [PMID 22939629]; ZNF146 (BioGRID) [PMID 33961781]; ZNG1A (BioGRID) [PMID 33961781]; ZNG1B (BioGRID) [PMID 24981860]; ZRANB2 (BioGRID) [PMID 22939629].
NUBP2 is affected by tetra-mu3-sulfido-tetrairon (IntAct) [PMID 14681455, 18573874].
NUBP2 is in a complex with NUBP1 (IntAct) [PMID 14681455, 18573874].